GO term: septin complex
Species: Candida albicans SC5314
Database: Gene Ontology annotations
Description: A protein complex containing septins. Typically, these complexes contain multiple septins and are oligomeric.
Identifier: GO:0031105
Parent terms: is a protein-containing complex; part of cell cortex; part of septin cytoskeleton
Child terms with annotated genes: mitotic septin complex (3); meiotic septin complex (1)
Aspect: cellular component
Evidence codes: IBA biological aspect of ancestor

Genes annotated directly: part of, IBA (7):
CDC11 SEP7 CDC3 CDC10 SPR3 SPR28 CDC12
